# protein deubiquitination

Organism: Sus scrofa
Source: Gene Ontology annotations
Aspect: biological process
Evidence codes: IEA electronic annotation; ISS sequence or structural similarity

The removal of one or more ubiquitin groups from a protein.

Genes annotated directly (2):
- UCHL5 (ubiquitin C-terminal hydrolase L5): involved in, IEA; ISS
- USP37 (ubiquitin specific peptidase 37): involved in, IEA; ISS

Genes annotated directly: involved in, IEA (71):
A0A286ZRB2, A0A287BBW6, A0A287BGM8, A0A8W4FD34, ATXN3, CYLD, F1RTE2, I3LHI4, I3LMY9, JOSD1, JOSD2, LOC100515534, LOC100626328, LOC110258488, OTUB1, OTUB2, OTUD3, OTUD6B, OTUD7A, STAMBP, STAMBPL1, TNFAIP3, UCHL1, UCHL3, USP1,
USP10, USP11, USP12, USP13, USP14, USP15, USP16, USP18, USP19, USP2, USP20, USP21, USP22, USP24, USP25, USP27X, USP28, USP3, USP30, USP31, USP32, USP33, USP34, USP35, USP36,
USP38, USP39, USP4, USP40, USP43, USP44, USP45, USP46, USP47, USP48, USP49, USP5, USP50, USP51, USP53, USP54, USP7, USP8, USP9X, VCPIP1, ZRANB1

Further genes annotated to more specific terms (15):
- ABRAXAS2 (abraxas 2, BRISC complex subunit)
- BRCC3 (BRCA1/BRCA2-containing complex subunit 3)
- MINDY3 (MINDY lysine 48 deubiquitinase 3)
- MINDY4 (MINDY lysine 48 deubiquitinase 4)
- MINDY4B (MINDY family member 4B)
- OTUD1 (OTU deubiquitinase 1)
- OTUD4 (OTU deubiquitinase 4)
- OTUD5 (OTU deubiquitinase 5)
- OTUD6A (OTU deubiquitinase 6A)
- OTUD7B (OTU deubiquitinase 7B)
- OTULIN (OTU deubiquitinase with linear linkage specificity)
- PSMD14 (proteasome 26S subunit, non-ATPase 14)
- SHMT2 (serine hydroxymethyltransferase 2)
- SPATA2 (spermatogenesis associated 2)
- YOD1 (YOD1 deubiquitinase)

Identifier: GO:0016579
Synonyms: deubiquitination; protein deubiquitinylation; protein deubiquitylation
Parent terms: is a protein modification by small protein removal
Child terms with annotated genes: monoubiquitinated protein deubiquitination (7); protein K29-linked deubiquitination (3); protein K11-linked deubiquitination (11); protein K6-linked deubiquitination (2); protein K63-linked deubiquitination (24); protein K48-linked deubiquitination (19); protein deubiquitination involved in ubiquitin-dependent protein catabolic process (5); protein linear deubiquitination (3); protein K27-linked deubiquitination (3); protein K33-linked deubiquitination (4)
